# increased IgG2c level

Organism: Mus musculus
Source: Mouse Genome Informatics, Mammalian Phenotype annotations of single-gene genotypes

greater than normal immunoglobulin class G2c level

Genes whose perturbation gives this phenotype (11):
- Nlrp6 (NLR family, pyrin domain containing 6): Nlrp6<tm1Flv>/Nlrp6<tm1Flv> PMID:21565393
- Il4 (interleukin 4): Il4<tm2.1Kubo>/Il4<tm2.1Kubo> PMID:21131966
- Cd79a (CD79A antigen (immunoglobulin-associated alpha)): Cd79a<tm1.1Rsky>/Cd79a<tm1.1Rsky> PMID:21841126
- Traf3ip2 (TRAF3 interacting protein 2): Traf3ip2<tm1.1Lix>/Traf3ip2<tm1.1Lix> PMID:22585710
- Cd274 (CD274 antigen): Cd274<tm1Lpc>/Cd274<tm1Lpc> PMID:20639491
- Ighg2c (immunoglobulin heavy constant gamma 2C): Ighg2c<em1Wliu>/Ighg2c<em1Wliu> PMID:35133976
- Dlk1 (delta like non-canonical Notch ligand 1): Dlk1<tm1Srba>/Dlk1<tm1Srba> PMID:18513163
- Pycard (PYD and CARD domain containing): Pycard<tm1Flv>/Pycard<tm1Flv> PMID:21565393
- Rgs13 (regulator of G-protein signaling 13): Rgs13<tm1.1Jhk>/Rgs13<tm1.1Jhk> PMID:23533672
- Btn2a2 (butyrophilin, subfamily 2, member A2): Btn2a2<tm1.2Wrth>/Btn2a2<tm1.2Wrth> PMID:26809444
- Gm40600 (predicted gene, 40600): Gm40600<em1Cya>/Gm40600<em1Cya> PMID:33987830

Identifier: MP:0008896
Synonyms: increased serum level of immunoglobulin G2c
Parent terms: is a increased IgG2 level; is a abnormal IgG2c level
